CTNNB1 20460455 ChIP-Seq HCT116 Human
Homo sapiens, Enrichr library ChEA 2022

Study: PMID:20460455
Set type: target genes near binding peaks of a transcription factor in ChIP experiments
Resource: https://maayanlab.cloud/chea3/

Genes (824):
PDS5A, HCN2, KIAA1191, ENPEP, WDR38, SIK2, EPAS1, KDM3A, PSMA1, OR2AG1, GMDS, CAMSAP1, NF1, MBP, PRMT7, AFAP1L2, MSR1, SHB, DLX2, YWHAB, CDK6, NR6A1, TSHR, SECTM1, KIAA1958,
LASP1, FN1, HK3, RDH10, ATOH8, NDUFA2, LCLAT1, AGAP1, NIPAL2, PNPLA3, ABCC3, MRPL54, ATP8B3, PPP1R9B, GATAD2B, PPP3CA, NDUFA13, PCBP2, TNIK, MSRB3, TSHZ2, LAMA2, LARP4, NHLRC3, RNF8,
IL21R, MSRA, PPFIA4, MC1R, EGFR, PRKD2, KRTAP5-10, SDK2, LYRM4, MTX2, AGBL1, ERBB4, TEAD1, CTNND1, CNBD1, GBF1, NR4A1, ZDHHC22, STK3, MCCC2, MFN2, AKAP1, PLD4, SMAD7, SLC32A1,
SYTL3, ERP44, HOXA3, PRKCA, GLG1, NT5C2, KIF11, FERMT2, PRKCE, MSI2, PCDH7, NEDD9, GNAZ, DICER1, SLC25A27, ZNF365, ANKS1A, IL2RB, PLCXD2, CENPN, BRCA1, AXIN2, UBE2E2, PTP4A2, CRTC3,
TESK2, RANBP1, EML4, CAP2, USP1, SPATS2L, LGR4, CAMK2D, EPS8L2, SATB1, B4GALT5, LLGL1, FSTL4, TJP1, GAS7, MCPH1, LRRC40, GALNTL6, GTF2IRD1, DOCK9, ASAP2, MYC, ACTB, TPRG1, CACNA1A,
KRTAP4-9, TRNAU1AP, IRAK2, HFM1, WFIKKN2, ECE1, PHF13, CUL9, TIMM17A, SLC16A6, DNAJC6, SLC5A10, COX15, KIF2A, NSMCE2, KCNIP4, ARAP2, DEAF1, ANKRD24, SNTG1, NECAB1, ATP10B, SULT2B1, FMNL1, UPP1,
LEPR, DSG4, RABEP2, APBA3, FAM13A, SLC39A8, CDKAL1, PPARD, PDE11A, KLHDC4, SIPA1L2, MALL, ARL8B, CBFA2T3, GDE1, ABLIM2, FYN, TMX2, CENPT, SP5, PTGR2, FAM151B, A1CF, CCDC43, DDR2,
MACF1, ZNF697, SOX15, MGAM, ABCC9, MAGI1, ZDHHC7, ATP6V1G2, DDX27, BBC3, ABLIM1, CHRDL2, C1QC, ZCCHC14, SPATA20, FRMD5, CSNK1D, CEBPE, EEPD1, KCNB2, RNF19A, UTRN, RAP2A, MAN1A1, GALNT13,
CTSB, C5, IDH1, MRPS28, ADAT2, PDE3A, ITGB5, TTN, PRKCB, SUPT3H, BARD1, GRIA4, AKT3, BRIP1, ACSL5, CSF2RB, LAMA4, AGPAT4, COX10, GARNL3, CDC73, RAB31, AHCYL2, CD151, WHR1,
FOXK1, NFKBIL1, ELMO1, VAV2, PITPNM2, BHLHE40, LIPH, ANKRD28, ERMP1, GNG7, ARHGEF10L, IGFN1, EZH2, VPS13D, DHDDS, CMTM7, MED13, CUX1, MED12L, BTBD17, AP3B1, NPSR1, MPP7, NDUFB9, LYRM1,
SPC24, MTHFD1L, LONRF2, CPE, SLC10A6, NAALADL2, ZNF862, SARS2, GSTO2, MOSPD1, TBC1D5, YAP1, ALPK2, ZHX3, ASB1, DPP10, RPL7, STAB2, ANKRA2, IER3, PNPLA7, MTHFD2L, EPN1, ANGPT2, HELLS,
CRISPLD2, CSRNP1, GSG1L, MAP2K4, FLOT1, MYCBP2, ILDR2, RXRA, MYOC, MAP2K6, HECA, SPATS2, GULP1, SORCS3, SHOC2, RPP25, TBC1D16, IGF2BP3, SLC12A2, BRPF1, IL12A, PGAP1, IRS1, ZNRF1, NUAK2,
CCDC90B, PMF1, STK39, HHIPL2, PLEKHM3, HDAC4, CREBBP, HMG20A, NDST3, HECW1, HS6ST3, DNAH12, EPB41L4B, DAAM2, RTEL1, FBXO32, DNAJB6, MARK3, FBXO7, MYO18B, ADAM19, PTPRN2, ATXN7L1, AKAP6, RAB11FIP1,
TATDN1, PCYT2, FHAD1, CATSPERB, TBX10, BTRC, KLHL32, ADAMTS12, HBB, SLCO5A1, UBE2H, MED19, PPP6C, EPHB2, TBCD, BTBD9, BFSP2, ABCA8, APBA1, TGIF1, ITPR2, NAV2, TYW1B, SH3PXD2A, PCSK5,
DNAH10, AP2B1, PRKDC, COL4A3, LGR5, FOXJ2, PPRC1, ANXA11, SIRT7, CSMD2, MGAT3, MAPT, SEMA4D, DPP9, CXXC5, SF3A1, SAMD12, KATNAL2, ITPR1, CTHRC1, BAIAP2, IPCEF1, TGFB2, PDE4B, CREB5,
JAZF1, HERPUD1, LSAMP, PLXNA4, ADAM9, OR51S1, HYDIN, SLC37A1, ARHGEF3, UVRAG, CTBP2, MYO1B, USP53, ETV6, BCAN, MRPS31, NUTF2, KANK1, ZNF236, GPLD1, STEAP3, ZKSCAN5, SDK1, ABCC1, TBL1XR1,
CLNK, USP37, SYT1, CADPS2, LRRFIP1, NFIB, P4HB, CACNG4, PROM1, RANBP17, MINK1, TNFRSF1B, RASSF3, MAMDC2, ENC1, DLG2, MCC, TMEM51, GNAQ, STAU2, MYO1E, SIRT6, ATP6V0A1, UTP15, FRS2,
THADA, IL17RD, FLNB, CWF19L1, LIN9, SMPD1, ACSF2, CCDC50, MID1, PPM1H, DYSF, RAB20, HES1, PSMA8, THRA, BAZ1A, ATXN1, RPL37A, UTP20, RRM2B, PHLDB2, LETM1, CAMTA1, NRCAM, ADNP,
AP1S3, GOLGA4, PTK6, EIF4E, NAV3, ARSG, SLC37A2, PHACTR1, DNAJB1, RAPGEF5, ZNF827, PPIL1, PARN, SHC1, PNRC2, TMEM190, POLR2L, ETFDH, NHLRC2, ZNRF3, LIX1, CCDC78, SERTAD4, PCDH9, IGF2BP1,
DRC10, DDX10, EPS15, CSK, ASPH, HSH2D, DUSP5, SLC20A2, GALNT7, PSD3, ZMYND10, OSBPL3, NR2F2, SLA2, AIMP2, PDGFC, TRMT2A, ZDHHC18, ADCY8, SLC39A11, ST3GAL6, HGF, ZMPSTE24, RAB30, SBNO2,
GNAI1, KLHL22, TMEM143, ENAH, RHBDD1, DKK2, GSR, FKBP5, ASCC1, OXR1, BCAS3, AMZ2, HMGN2, NXN, ACOXL, CHCHD4, KAT2B, OCLN, ARHGAP15, ANK2, WDR36, ROR2, FGGY, TRAPPC9, HNRNPR,
TMCO6, TGFBR3, CEP135, SNTB1, CDC27, TMOD3, UPB1, STX16, DLGAP1, PAX2, FRK, PRKAA2, WNT16, SESTD1, RDX, BCL2, DSP, FAM107B, ST6GALNAC4, PAPSS1, ANXA13, MFHAS1, ARFGEF1, TRIO, ATXN2L,
PTPN14, LYPD6B, ZNF655, RNF13, FAM180A, SSH1, CKS1B, RUNX1, MYO1C, GPR55, EHF, NIPAL1, KLHL6, PARP2, XRCC5, SSR4, RRAS2, PDE4DIP, FAT3, CALB1, BMPR1B, GRM7, PHF2, ZMYM4, VTI1A,
CLYBL, PITPNC1, CAPZB, ERLIN1, DUSP16, RHOBTB1, UFC1, GRM1, ITGA2, ZBTB20, GNE, FRAS1, CUEDC1, LIMA1, OLA1, PARD3B, TSPAN5, HBG2, ALKBH8, SPEN, MRPS5, FOXN3, STOM, CORO1C, PIK3CD,
NFE2L2, UBE4B, ANKRD17, DUSP14, TBC1D1, FRMPD2, KRT39, SENP5, IDH3G, SETD5, MMP20, RAB3C, LSR, CELSR1, HABP4, CLEC16A, LDLR, AKIRIN1, COPA, PADI3, CAPN2, ATF1, MATN2, PARD3, ACY3,
ARHGAP26, MKNK2, TGFBR2, PGLS, DYM, LGTN, SEC11A, ZNF507, DHRS3, ATP9A, SCN5A, HGD, ANKRD11, EGLN3, MBNL2, B9D1, SUFU, TOX2, ZNF704, TESC, ZHX2, ESYT2, PBX1, FXR2, PKHD1,
RNF130, CFTR, PRKACB, SORBS1, THAP11, TNRC18, PPARG, CYP4F12, RNF43, TRIM8, RTKN, FNBP1, HPSE2, NRG2, APLF, PKD1L1, MED13L, CCBE1, EHBP1, RPS6KC1, TCF7L2, CPD, E4F1, ATXN10, ZNF212,
ZBTB44, R3HDM1, ANO4, IK, FBXL17, LRP1, METRNL, SYN2, NEIL1, INTS9, ERCC5, FECH, SCN2A, DIXDC1, PSMC3IP, CRYL1, ETV1, ARGLU1, TMEM43, TNFRSF13C, SAE1, PAM, SCRN1, TOM1L2, KLF9,
USP47, CUBN, XTBD1, MYO1D, MOGS, GRHL3, CYB5R5, FRMD6, PACS2, USH2A, TMTC2, ENTPD7, BLK, MYCT1, ITFG1, RGS7, TAX1BP1, PCCA, PTPRE, ANXA2, MPDU1, EIF2AK1, PKN1, EVL, HECW2,
RUNX2, ANO1, JARID2, CYP39A1, MLLT6, GPT2, PINX1, IGSF8, CERKL, ANGPT1, DIP2B, EBF2, VPS28, CACNB1, GPATCH3, TMEM11, GPHN, WDR74, PAQR5, PLCH1, MT1B, ISX, STRN4, SLC22A23, GRIN2B,
DCAKD, SLC38A12, SULF1, CLTC, STAT3, PALLD, ADK, AMOTL2, FARS2, DEK, TRIB1, SCN1A, STEAP4, CANT1, SUSD5, TM9SF2, PTCH1, AZIN1, RAI1, DTL, KIF1B, STARD13, SMAD3, RSF1, DAPK2,
AFF4, CHI3L1, NDUFA9, RFC1, RAPGEF4, CTBP1, SLC1A1, OGG1, NOLC1, ZNF385B, PLA2G4A, PDE3B, INPP4B, NIPBL, ADAM12, ZNF598, SERINC5, ZSCAN20, MYBPH, PGM1, EDAR, DNMBP, TMEM8B, DGCR2, WDR62,
PDZRN3, SLC16A3, TACC2, MET, ZBED5, STAT6, TSSK6, LDLRAD3, FBXL18, NTSR1, SHBG, TXNDC16, MAST4, SCUBE2, SLC7A6OS, REPS1, TLK2, MARCKS, MCL1, JMJD1C, MYEOV, TRAPPC3, MALT1, PCBD2
